Organism: Dictyostelium discoideum
Source: Gene Ontology annotations
Aspect: biological process
Evidence codes: IBA biological aspect of ancestor

Genes annotated directly (3):
- DDB_G0271100 (hypothetical protein): involved in, IBA
- DDB_G0280251 (hypothetical protein): involved in, IBA
- DDB_G0292692 (hypothetical protein): involved in, IBA

GO term: U5 snRNA 3'-end processing
Any process involved in forming the mature 3' end of a U5 snRNA molecule.
Identifier: GO:0034476
Synonyms: U5 snRNA 3' end processing
Parent terms: is a snRNA 3'-end processing
